# DNA catabolic process (GO:0006308)

Organism: Drosophila melanogaster
Source: FlyEnrichr library GO Biological Process GeneRIF Predicted zscore
Set type: genes predicted for the term from their co-expression with genes already linked to it

Genes (10):
- Akap200 (A kinase anchor protein 200)
- kuz (kuzbanian)
- Lam (Lamin)
- Pabp2 (Pabp2)
- ptc (patched)
- robo1 (roundabout 1)
- Src42A (Src oncogene at 42A)
- tara (taranis)
- Vang (Van Gogh)
- Wnt5 (Wnt oncogene analog 5)
